coronary stenosis
Homo sapiens, Rat Genome Database disease ontology annotations

Narrowing or constriction of a coronary artery.

Identifier: DOID:4248
Synonyms: coronary artery stenoses; coronary artery stenosis; coronary stenoses
Parent terms: is a coronary artery disease; is a Coronary Disease
Child terms with annotated genes: coronary restenosis (23)
Evidence codes: EXP inferred from experiment; IAGP association of genotype and phenotype; IDA direct assay; IEP expression pattern; ISO sequence orthology

Genes annotated directly (16):
- EDN1 (endothelin 1): treatment, IDA PMID:10854676
- NPPA (natriuretic peptide A): EXP from CTD PMID:12721106
- SMAD2 (SMAD family member 2): IAGP from ClinVar PMID:25741868
- CYP2R1 (cytochrome P450 family 2 subfamily R member 1): IAGP PMID:34262949
- TNFRSF11B (TNF receptor superfamily member 11b): IEP PMID:15569000
- PRKCE (protein kinase C epsilon): EXP from CTD PMID:16782078
- HRH2 (histamine receptor H2): EXP from CTD PMID:12721106
- ITGAV (integrin subunit alpha V): ISO PMID:11922905
- MYH7 (myosin heavy chain 7): EXP from CTD PMID:12721106
- APLN (apelin): IEP PMID:19015606
- MDK (midkine): ISO PMID:10683378
- LMCD1 (LIM and cysteine rich domains 1): IEP PMID:32160773
- IGF1 (insulin like growth factor 1): ISO PMID:8102103
- IGF1R (insulin like growth factor 1 receptor): ISO PMID:8102103
- PECAM1 (platelet and endothelial cell adhesion molecule 1): IAGP PMID:10571959
- PHACTR1 (phosphatase and actin regulator 1): susceptibility, IAGP PMID:22745674

Further genes annotated to more specific terms (23):
- ACE (angiotensin I converting enzyme)
- ADIPOQ (adiponectin, C1Q and collagen domain containing)
- AHSP (alpha hemoglobin stabilizing protein)
- BCHE (butyrylcholinesterase)
- CDH13 (cadherin 13)
- CXCL10 (C-X-C motif chemokine ligand 10)
- CXCR3 (C-X-C motif chemokine receptor 3)
- F2R (coagulation factor II thrombin receptor)
- HMOX1 (heme oxygenase 1)
- ITGB2 (integrin subunit beta 2)
- LOX (lysyl oxidase)
- MAPK1 (mitogen-activated protein kinase 1)
- MBL2 (mannose binding lectin 2)
- MMP3 (matrix metallopeptidase 3)
- MMP7 (matrix metallopeptidase 7)
- MTHFR (methylenetetrahydrofolate reductase)
- MYC (MYC proto-oncogene, bHLH transcription factor)
- NPY5R (neuropeptide Y receptor Y5)
- OAZ1 (ornithine decarboxylase antizyme 1)
- SPP1 (secreted phosphoprotein 1)
- TNF (tumor necrosis factor)
- TP53 (tumor protein p53)
- UCP3 (uncoupling protein 3)
